PMC10134333-CAM4-12-8445-s001.docx-0-ACVR1B ACVR1B
Homo sapiens, Enrichr library Rummagene kinases

Study: PMC10134333
Set type: gene sets mined from supplementary tables of open-access papers
Resource: https://rummagene.com/

Genes (38):
CTNNB1, GNA13, FOXL2, FGF10, PDK1, KLHL6, AURKA, MUTYH, DIS3, MAP2K2, RAD51B, JUN, SDHB, RBM10, EZH2, TEK, NFE2L2, FGFR1, PARP2, MED12, SPOP, NT5C2, POLD1, BRIP1, CDK8,
XPO1, IKZF1, HNF1A, EPHB4, CD70, CHEK2, CBFB, SMARCA4, MPL, AR, PTCH1, BCL2L2, TSC2
